Gene list: lgals3bp
Species: Homo sapiens
Database: Harmonizome dataset GeneRIF Biological Term Annotations
Description: lectin, galactoside-binding, soluble, 3 binding protein. The galectins are a family of beta-galactoside-binding proteins implicated in modulating cell-cell and cell-matrix interactions. LGALS3BP has been found elevated in the serum of patients with cancer and in those infected by the human immunodeficiency virus (HIV). It appears to be implicated in immune response associated with natural killer (NK) and lymphokine-activated killer (LAK) cell cytotoxicity. Using fluorescence in situ hybridization the full length 90K cDNA has been localized to chromosome 17q25. The native protein binds specifically to a human macrophage-associated lectin known as Mac-2 and also binds galectin 1. [provided by RefSeq, Jul 2008] (NCBI Entrez Gene Database, 3959)
Set type: biological term
Association: gene-biological term associations from literature-supported statements describing functions of genes
Measurement: association by literature curation

Genes (3):
VEGFA, LGALS3BP, CD33
